TG(18:0/20:4(8Z,11Z,14Z,17Z)/22:6(4Z,7Z,10Z,13Z,16Z,19Z))
Homo sapiens, Harmonizome dataset HMDB Metabolites of Enzymes

Link: http://www.hmdb.ca/metabolites/HMDB45368
Set type: metabolite
Association: protein-metabolite associations by manual literature curation
Measurement: association by literature curation

Genes (34):
- LIPE (lipase E, hormone sensitive type)
- MOGAT1 (monoacylglycerol O-acyltransferase 1)
- CPT1B (carnitine palmitoyltransferase 1B)
- LIPC (lipase C, hepatic type)
- CEL (carboxyl ester lipase)
- PNPLA3 (patatin like domain 3, 1-acylglycerol-3-phosphate O-acyltransferase)
- MOGAT3 (monoacylglycerol O-acyltransferase 3)
- MGLL (monoglyceride lipase)
- APOA1 (apolipoprotein A1)
- APOA5 (apolipoprotein A5)
- LIPG (lipase G, endothelial type)
- PNPLA4 (patatin like domain 4, phospholipase and triacylglycerol lipase)
- APOC3 (apolipoprotein C3)
- CES1 (carboxylesterase 1)
- DGAT2 (diacylglycerol O-acyltransferase 2)
- APOE (apolipoprotein E)
- PLB1 (phospholipase B1)
- LIPF (lipase F, gastric type)
- APOB (apolipoprotein B)
- DGAT1 (diacylglycerol O-acyltransferase 1)
- CD36 (CD36 molecule (CD36 blood group))
- MOGAT2 (monoacylglycerol O-acyltransferase 2)
- APOA4 (apolipoprotein A4)
- LIPA (lipase A, lysosomal acid type)
- SLC27A1 (solute carrier family 27 member 1)
- P4HB (prolyl 4-hydroxylase subunit beta)
- CPT1A (carnitine palmitoyltransferase 1A)
- CPT2 (carnitine palmitoyltransferase 2)
- PNLIPRP1 (pancreatic lipase related protein 1)
- LPL (lipoprotein lipase)
- PNLIP (pancreatic lipase)
- CETP (cholesteryl ester transfer protein)
- MTTP (microsomal triglyceride transfer protein)
- PNLIPRP2 (pancreatic lipase related protein 2 (gene/pseudogene))
